Organism: Xenopus tropicalis
Source: Alliance of Genome Resources disease annotations
Evidence codes: IEA electronic annotation

Associated genes (1):
- cybb (cytochrome b-245, beta polypeptide): implicated via orthology, IEA based on CYBB (Hsa), Cybb (Mmu)

Disease: X-linked chronic granulomatous disease
A chronic granulomatous disease characterized by X-linked inheritance that has material basis in mutation in the CYBB gene on chromosome Xp21.1-p11.4.
Identifier: DOID:0070195
Synonyms: CDGX; CGDX; X-linked chronic granulomatous disease, cytochrome B-negative
Parent terms: is a X-linked recessive disease; is a chronic granulomatous disease
